nephrotic syndrome type 16
Rattus norvegicus, Rat Genome Database disease ontology annotations

A familial nephrotic syndrome that has material basis in homozygous or compound heterozygous mutation in the KANK2 gene on chromosome 19p13.

Identifier: DOID:0080272
Synonyms: nephrotic syndrome 16; NPHS16
Parent terms: is a autosomal recessive disease; is a familial nephrotic syndrome
Evidence codes: ISO sequence orthology

Genes annotated directly (1):
- Kank2 (KN motif and ankyrin repeat domains 2): ISO from OMIM; ISO from ClinVar PMID:25741868
